Compounds and their targets, Probes & Drugs
Organism: Homo sapiens

PD007376: MAPK14 (inhibitor)
PHGDH-inactive: MAPK14 (inhibitor)
PFE-PKIS 1: MAPK14 (inhibitor); MAPK11 (inhibitor)
AZD7624: MAPK14 (inhibitor; biochemical pActivity 10.0)
PD004753: MAPK14 (inhibitor; biochemical pActivity 4.36)
Inhibitor of P38 Kinase: MAPK14 (inhibitor; biochemical pActivity 4.46)
PD005166: MAPK14 (inhibitor; biochemical pActivity 5.82)
GW630813X: MAPK14 (inhibitor; biochemical pActivity 5.97); MAPKAPK2 (inhibitor; biochemical pActivity 5.97)
RO3304882-001: MAPK14 (inhibitor; biochemical pActivity 5.99)
SYD-003: MAPK14 (inhibitor; biochemical pActivity 6.04)
RO3309294-001: MAPK14 (inhibitor; biochemical pActivity 6.46)
RO3310123-001: MAPK14 (inhibitor; biochemical pActivity 6.98); MAPK10 (inhibitor; biochemical pActivity 5.82)
MW-150: MAPK14 (inhibitor; biochemical pActivity 7.0); MAPK11 (biochemical pActivity 5.73); CSNK1D (biochemical pActivity 5.58)
RO5044198-000: MAPK14 (inhibitor; biochemical pActivity 7.05); MAPKAPK2 (inhibitor; biochemical pActivity 7.01); NQO1 (inhibitor; biochemical pActivity 5.85)
RWJ-67657: MAPK14 (inhibitor; biochemical pActivity 7.1; drug target); MAPK-1 (biochemical pActivity 6.7)
ITX-5061 FREE BASE: MAPK14 (inhibitor; biochemical pActivity 7.32; drug target); SCARB1 (cellular pActivity 7.0)
RO5043011-000: MAPK14 (inhibitor; biochemical pActivity 7.39); MAPKAPK2 (inhibitor; biochemical pActivity 7.85)
SB-218655: MAPK14 (inhibitor; biochemical pActivity 7.6)
AZD-6703: MAPK14 (inhibitor; biochemical pActivity 7.81; drug target)
BMS-582949: MAPK14 (inhibitor; biochemical pActivity 7.89; drug target); CYP3A4 (biochemical pActivity 4.75); MAPK11 (biochemical pActivity 7.21)
RALIMETINIB: MAPK14 (inhibitor; biochemical pActivity 8.28; drug target); MAPK11 (inhibitor; biochemical pActivity 9.0); EGFR (inhibitor; biochemical pActivity 6.74)
Triazolopyridine: MAPK14 (inhibitor; biochemical pActivity 8.3)
ARRY-797: MAPK14 (inhibitor; biochemical pActivity 8.35; drug target)
PD194499: MAPK14 (inhibitor; covalent)
PD194503: MAPK14 (inhibitor; covalent)
SCIO-323: MAPK14 (inhibitor; drug target)
SEMAPIMOD: MAPK14 (inhibitor; drug target); RAF1 (modulator)
PD134568: MAPK3 (biochemical pActivity 5.06); RAF1 (cellular pActivity 7.29)
PD134563: MAPK3 (biochemical pActivity 5.14); RAF1 (cellular pActivity 7.05)
PD134564: MAPK3 (biochemical pActivity 5.16); RAF1 (cellular pActivity 7.12)
PD134562: MAPK3 (biochemical pActivity 5.33); RAF1 (cellular pActivity 7.0)
PD134565: MAPK3 (biochemical pActivity 5.51); RAF1 (cellular pActivity 7.15)
PD134567: MAPK3 (biochemical pActivity 5.79); RAF1 (cellular pActivity 7.28)
PD134569: MAPK3 (biochemical pActivity 6.1); RAF1 (cellular pActivity 7.55)
pluripotin: MAPK3 (biochemical pActivity 7.01); MAP4K2 (biochemical pActivity 8.3); TNK2 (biochemical pActivity 8.05)
magnolin: MAPK3 (biochemical pActivity 7.06); MAPK1 (biochemical pActivity 7.78); ACHE (biochemical pActivity 6.04)
PD216500: MAPK3 (cellular pActivity 6.16)
PD216503: MAPK3 (cellular pActivity 6.42)
PD216498: MAPK3 (cellular pActivity 6.48)
PD216505: MAPK3 (cellular pActivity 6.51)
